mitochondrial mRNA processing
Sus scrofa, Gene Ontology annotations

Steps involved in processing precursor RNAs arising from transcription of operons in the mitochondrial genome into mature mRNAs.

Identifier: GO:0090615
Parent terms: is a mitochondrial RNA metabolic process; is a mitochondrial RNA processing; is a mRNA processing
Child terms with annotated genes: mitochondrial mRNA 3'-end processing (2)
Aspect: biological process
Evidence codes: ISS sequence or structural similarity

Genes annotated directly (1):
- FASTKD4 (FASTK mitochondrial RNA regulator 4): involved in, ISS

Further genes annotated to more specific terms (2):
ANGEL2, ANGEL1
